voltage-gated calcium channel activity involved in regulation of presynaptic cytosolic calcium levels (GO:0099626)
Mus musculus, miEAA, GO Annotations indirect mature

microRNAs (21):
- mmu-let-7b-5p
- mmu-miR-136-5p
- mmu-miR-15a-5p
- mmu-miR-181a-5p
- mmu-miR-190a-5p
- mmu-miR-205-5p
- mmu-miR-344d-3p
- mmu-miR-344e-3p
- mmu-miR-3473d
- mmu-miR-34b-5p
- mmu-miR-362-5p
- mmu-miR-410-3p
- mmu-miR-466f-3p
- mmu-miR-467f
- mmu-miR-496a-3p
- mmu-miR-541-5p
- mmu-miR-669f-3p
- mmu-miR-674-5p
- mmu-miR-712-5p
- mmu-miR-758-3p
- mmu-miR-7b-5p
